PD084288
Homo sapiens, Probes & Drugs

Targets (5):
- AURKB (aurora kinase B): biochemical pActivity 6.44
- AURKA (aurora kinase A): biochemical pActivity 5.08
- MET (MET proto-oncogene, receptor tyrosine kinase): biochemical pActivity 4.7
- TEK (TEK receptor tyrosine kinase): biochemical pActivity 5.13
- KDR (kinase insert domain receptor): biochemical pActivity 8.54
